Organism: Xenopus laevis
Source: Gene Ontology annotations
Aspect: biological process
Evidence codes: IC inferred by curator; IEA electronic annotation; ISS sequence or structural similarity

Genes annotated directly (3):
- alg11.L (ALG11, alpha-1,2-mannosyltransferase L homeolog): acts upstream of or within, ISS
- stt3a.L (STT3A, subunit of the oligosaccharyltransferase complex (catalytic) L homeolog): acts upstream of or within, ISS
- mlec.S (malectin S homeolog): acts upstream of or within, IC PMID:18524852

Genes annotated directly: acts upstream of or within, IEA (6):
- rpn2.S (ribophorin II S homeolog)
- rpn2.L (ribophorin II L homeolog)
- ddost.L (dolichyl-diphosphooligosaccharide--protein glycosyltransferase subunit (non-catalytic) L homeolog)
- ddost.S (dolichyl-diphosphooligosaccharide--protein glycosyltransferase subunit (non-catalytic) S homeolog)
- dolpp1.L (dolichyldiphosphatase 1 L homeolog)
- mogs.L (mannosyl-oligosaccharide glucosidase L homeolog)

Further genes annotated to more specific terms (16):
- alg10.S (ALG10, alpha-1,2-glucosyltransferase S homeolog)
- man1c1.S (mannosidase, alpha, class 1C, member 1 S homeolog)
- alg10.L (ALG10, alpha-1,2-glucosyltransferase L homeolog)
- alg14.S (ALG14, UDP-N-acetylglucosaminyltransferase subunit S homeolog)
- rft1.L (RFT1 homolog L homeolog)
- srd5a3.S (steroid 5 alpha-reductase 3 S homeolog)
- pofut4.L (protein O-fucosyltransferase 4 L homeolog)
- dpagt1.L (dolichyl-phosphate (UDP-N-acetylglucosamine) N-acetylglucosaminephosphotransferase 1 (GlcNAc-1-P transferase) L homeolog)
- ganab.S (glucosidase II alpha subunit S homeolog)
- pofut4.S (protein O-fucosyltransferase 4 S homeolog)
- alg14.L (ALG14, UDP-N-acetylglucosaminyltransferase subunit L homeolog)
- ganab.L (glucosidase II alpha subunit L homeolog)
- pofut3.L (protein O-fucosyltransferase 3 L homeolog)
- srd5a3.L (steroid 5 alpha-reductase 3 L homeolog)
- mgat4a.L (alpha-1,3-mannosyl-glycoprotein 4-beta-N-acetylglucosaminyltransferase A L homeolog)
- alg13l.L (ALG13, UDP-N-acetylglucosaminyltransferase subunit-like L homeolog)

GO term: protein N-linked glycosylation
A protein glycosylation process in which a carbohydrate or carbohydrate derivative unit is added to a protein via the N4 atom of an asparagine residue.
Identifier: GO:0006487
Synonyms: protein amino acid N-linked glycosylation
Parent terms: is a glycoprotein biosynthetic process
Child terms with annotated genes: dolichol-linked oligosaccharide biosynthetic process (10); N-glycan processing (7)
